RWDD1
Homo sapiens, miEAA, miRTarBase mature

microRNAs (37):
hsa-let-7a-5p hsa-let-7b-5p hsa-let-7c-5p hsa-let-7d-5p hsa-let-7e-5p hsa-let-7f-5p hsa-let-7g-5p hsa-let-7i-5p hsa-miR-1251-3p hsa-miR-130b-5p hsa-miR-202-3p hsa-miR-208a-5p hsa-miR-208b-5p hsa-miR-34b-3p hsa-miR-3668 hsa-miR-411-5p hsa-miR-4458 hsa-miR-4474-5p hsa-miR-4500 hsa-miR-450b-5p hsa-miR-4662a-5p hsa-miR-4705 hsa-miR-4753-3p hsa-miR-4768-5p hsa-miR-4775
hsa-miR-5680 hsa-miR-590-3p hsa-miR-6809-3p hsa-miR-6817-3p hsa-miR-6833-3p hsa-miR-6873-3p hsa-miR-7-5p hsa-miR-7110-3p hsa-miR-7852-3p hsa-miR-877-3p hsa-miR-942-5p hsa-miR-98-5p
